Organism: Homo sapiens
Source: Enrichr library PFOCR Pathways 2023
Set type: genes read from a pathway figure of a published paper
Resource: https://pfocr.wikipathways.org/

Genes (13):
- DAXX (death domain associated protein)
- IFNG (interferon gamma)
- INS (insulin)
- INS2
- INSR (insulin receptor)
- JUN (Jun proto-oncogene, AP-1 transcription factor subunit)
- MAPK12 (mitogen-activated protein kinase 12)
- NFKBIA (NFKB inhibitor alpha)
- NTRK2 (neurotrophic receptor tyrosine kinase 2)
- PTK2 (protein tyrosine kinase 2)
- RELA (RELA proto-oncogene, NF-kB subunit)
- SRC (SRC proto-oncogene, non-receptor tyrosine kinase)
- TIRAP (TIR domain containing adaptor protein)

Set: PMC6510997 F1
Study: PMC6510997
